GO term: intracellular transport of viral protein in host cell
Species: Bos taurus
Database: Gene Ontology annotations
Description: The directed movement of a viral protein within the host cell.
Identifier: GO:0019060
Synonyms: intracellular transport of viral proteins in host cell; intracellular viral protein transport
Parent terms: is a symbiont intracellular protein transport in host; part of regulation by virus of viral protein levels in host cell
Aspect: biological process
Evidence codes: IEA electronic annotation

Genes annotated directly (1):
- LOC100139670 (interferon-induced protein with tetratricopeptide repeats 1): involved in, IEA
